# abnormal circulating potassium level

Organism: Mus musculus
Source: Mouse Genome Informatics, Mammalian Phenotype annotations of single-gene genotypes

anomalous concentration in the blood of this alkaline metallic element, the most abundant intracellular ion; anomalies in the extracellular (circulating) concentration have important implications for the function of excitable tissues, such as nerve and muscle

Genes whose perturbation gives this phenotype (2):
- Cyp11a1 (cytochrome P450, family 11, subfamily a, polypeptide 1): Cyp11a1<tm1Bcc>/Cyp11a1<tm1Bcc> PMID:12145347
- cri (cribriform degeneration): cri/cri

Further genes annotated to more specific terms (165):
Clcnkb Grin3b Fads6 Klhl3 KAL007 Myl12b Ampd2 Adam33 Ccdc57 Atp6v0a4 P3h2 Slc26a3 Atp12a Vsig8 Zfp644 Abcb11 Pycr2 Nr3c2 Ttll3 Cldn13 Atp8b1 Sik3 Ehhadh Lefty1 Snapin
Mpdz Slc7a5 Ca2 Optn Scube3 Wwox Hnf4a Ryr1 Ralgapb Tmem68 Slc25a21 Slc12a3 Abcb4 Tigit Gak Sack1h Kctd1 Nedd4l Hsd11b2 Tgfb1 Cul3 Garin1b Mc2r Ly6g6d Agpat1
Ercc3 Foxd2 Kcne1 Rhcg Slc46a1 Slc38a10 Spred1 Ar Cul4a Snx5 Gy Nedd1 Coasy Usp1 Rsad2 Tnip1 Usp31 Adamts16 Txlna Gatm Il13ra2 Ttll6 Cul9 Pou3f3 Scnn1g
Skic3 Cnbp Asb5 Abcg8 Arhgef6 Abca17 Cdkl2 Brpf3 KAL006 Umod Susd6 Nub1 Abcg2 Hgsnat Ppp2r2b Phex Tent5a Mtf1 Rab5a Prep Stk39 Cps1 Cybc1 Ak7 Themis2
Phb1 Cln3 Wnk4 Bcl2l11 Hycc1 Adck2 KAL004 Ren1 Mtmr3 Pitpnm1 Irx1 Cyp11b1 Hsd17b1 Csnk1g2 Sms Snapc1 Rdh16 Asb1 Arhgef10 Ctsa Txnip Lepr Atp6v0a1 Jam2 Zzef1
Macir Gpd1 Cyp11b2 Dele1 Abhd8 Scnn1b Bsnd Dcaf8 Setd6 Rnf43 Fxyd4 Sbsn Gpr22 Il4i1 Myo6 Exph5 Ajap1 3425401B19Rik Npc2 Chd7 Pdgfd Rrad Gstcd Dusp4 Tsc22d3
Stx16 Kel Agap1 Prom2 KAL003 Vwa8 Pik3c2a Pkd2l2 Tmem237 Chchd10 Pou3f4 Nkx2-6 Vsig4 Zbtb20 Prg4

Identifier: MP:0002668
Synonyms: abnormal blood potassium level
Parent terms: is a abnormal circulating mineral level; is a abnormal potassium level
Child terms with annotated genes: increased circulating potassium level (116); decreased circulating potassium level (54); abnormal erythrocyte potassium level (1)
